Disease: Ataxia
Species: Rattus norvegicus
Database: Rat Genome Database disease ontology annotations
Description: Impairment of the ability to perform smoothly coordinated voluntary movements. This condition may affect the limbs, trunk, eyes, pharynx, larynx, and other structures. Ataxia may result from impaired sensory or motor function. Sensory ataxia may result from posterior column injury or PERIPHERAL NERVE DISEASES. Motor ataxia may be associated with CEREBELLAR DISEASES; CEREBRAL CORTEX diseases; THALAMIC DISEASES; BASAL GANGLIA DISEASES; injury to the RED NUCLEUS; and other conditions.
Identifier: DOID:9004866
Synonyms: Appendicular Ataxia; Appendicular Ataxias; Ataxias; Ataxy; Coordination Impairment; Coordination Impairments
Parent terms: is a Dyskinesias
Child terms with annotated genes: Arts syndrome (2); coenzyme Q10 deficiency disease (12); hereditary ataxia (323); hypomyelinating leukodystrophy 7 (7); Christianson syndrome (9); retinopathy-sensory neuropathy syndrome (2); stress-induced childhood-onset neurodegeneration with variable ataxia and seizures (1); neurodevelopmental disorder with ataxia and brain abnormalities (1); progressive ataxia absent speech neurodevelopmental disorder with poor growth and dysmorphic facies (1); PHARC syndrome (1); spondyloepimetaphyseal dysplasia, Genevieve-type (1); hypotonia, ataxia, and delayed development syndrome (1); neurodevelopmental disorder with eye movement abnormalities and ataxia (1); Joubert syndrome 7 (3); optic atrophy 10 (1); progressive myoclonus epilepsy 1B (1); Behr syndrome (1); COACH syndrome (5); Partington syndrome (1); Myokymia 1 (1); Childhood-onset Neurodegeneration with Ataxia, Tremor, Optic Atrophy, and Cognitive Decline (1); Spinocerebellar Ataxias (299); Gait Ataxia (87); Neurodevelopmental Disorder with Impaired Intellectual Development, Hypotonia, and Ataxia (1); Cerebroretinal Microangiopathy with Calcifications and Cysts (3); NEURODEVELOPMENTAL DISORDER WITH IMPAIRED LANGUAGE AND ATAXIA AND WITH OR WITHOUT SEIZURES (1); Global Developmental Delay, Progressive Ataxia, and Elevated Glutamine (1); Abetalipoproteinemia Neuropathy (1); ATAXIA, INTENTION TREMOR, AND HYPOTONIA SYNDROME, CHILDHOOD-ONSET (1); Neurodegeneration with Ataxia and Late-Onset Optic Atrophy (1); Leukoencephalopathy with Ataxia (1); NEURODEVELOPMENTAL DISORDER WITH ATAXIA, HYPOTONIA, AND MICROCEPHALY (1); HYPOTONIA, ATAXIA, DEVELOPMENTAL DELAY, AND TOOTH ENAMEL DEFECT SYNDROME (1)
Evidence codes: IMP mutant phenotype; ISO sequence orthology

Genes annotated directly (235):
- Cplane1: ISO from ClinVar PMID:24178751
- Clcn4: ISO from ClinVar PMID:25741868
- Pten: ISO from ClinVar PMID:10555148; ISO PMID:11726926
- Ndufv1: ISO from ClinVar PMID:23631824
- Dmd: ISO from CTD PMID:30074247
- Ap4m1: ISO from ClinVar PMID:24700674
- Tnnt2: ISO from ClinVar PMID:11106718
- Ttc19: ISO from ClinVar PMID:25741868
- Kat6b: ISO from ClinVar PMID:25741868
- Mfsd8: ISO from ClinVar PMID:17564970
- Kynu: ISO from ClinVar PMID:25741868
- Ndufs1: ISO from ClinVar PMID:25741868
- Ppp1r3f: ISO from ClinVar PMID:25741868
- Ano5: ISO from ClinVar PMID:22336395
- Dlg3 (discs large MAGUK scaffold protein 3): ISO from ClinVar PMID:25741868
- Stxbp1 (syntaxin binding protein 1): ISO from ClinVar PMID:20887364
- Mapt: ISO from CTD PMID:31783120
- Gabra4: ISO from CTD PMID:16091474
- Gjc2: ISO from ClinVar PMID:25741868
- Naxd: ISO from ClinVar PMID:25741868
- Polr3a: ISO from ClinVar PMID:16199547
- Ogt: ISO from ClinVar PMID:25741868
- Hcn1: ISO from CTD PMID:19747469
- Ddx3x: ISO from ClinVar PMID:25741868
- Dyrk1a (dual specificity tyrosine phosphorylation regulated kinase 1A): ISO from ClinVar PMID:25741868
- Pla2g6: ISO from ClinVar PMID:16783378
- Nus1: ISO from ClinVar PMID:25741868
- Dars2: ISO from ClinVar PMID:17384640
- Man2b1 (mannosidase, alpha, class 2B, member 1): ISO from ClinVar PMID:15035660
- Echs1: ISO from ClinVar PMID:25741868
- Setx: ISO from ClinVar PMID:25741868
- Card11: ISO from ClinVar PMID:25741868
- Vps13b: ISO from ClinVar PMID:15141358
- Ryr1: ISO from ClinVar PMID:25741868
- Vldlr: ISO from ClinVar PMID:25741868
- Cc2d2a (coiled-coil and C2 domain containing 2A): ISO from ClinVar PMID:19777577
- Gjb2: ISO from ClinVar PMID:10204859
- Chchd10: ISO from ClinVar PMID:24934289
- Msto1: ISO from ClinVar PMID:25741868
- Kcnma1: ISO from ClinVar PMID:25741868
- Arsa: ISO from ClinVar PMID:25741868
- Arsl: ISO from ClinVar PMID:12567415
- Slc2a1 (solute carrier family 2 member 1): ISO from CTD PMID:11603379
- Surf1: ISO from ClinVar PMID:10443880
- Atcay: ISO PMID:14556008
- Sox2: ISO from CTD PMID:29732603
- Reln: ISO PMID:7715726
- Mtr: ISO from ClinVar PMID:25741868
- Npc1: ISO from ClinVar PMID:10521290; ISO from CTD PMID:21273508
- Galns: ISO from ClinVar PMID:25741868
- Atp7a: ISO from CTD PMID:22815746
- Cbs: ISO from ClinVar PMID:10363126
- Slc52a2: ISO from ClinVar PMID:22864630
- Rab11a (RAB11a, member RAS oncogene family): ISO from ClinVar PMID:25741868
- Aldh7a1: ISO from ClinVar PMID:16491085
- Kcnc3: ISO from ClinVar PMID:16501573
- Uchl1: ISO from ClinVar PMID:25741868
- Cacna1a: ISO from ClinVar PMID:10024348; ISO from ClinVar PMID:10987655; ISO from CTD PMID:17376154; 1 more
- Fh: ISO from ClinVar PMID:28492532
- Spg11 (SPG11 vesicle trafficking associated, spatacsin): ISO from ClinVar PMID:18079167
- Nlrp3: ISO from CTD PMID:32014472
- Kcna1: ISO from ClinVar PMID:23349320
- Cftr: ISO from ClinVar PMID:11280952
- Ppp2r5c: ISO from ClinVar PMID:25741868
- Ass1: ISO from ClinVar PMID:12815590
- Sema6b: ISO from ClinVar PMID:25741868
- Puf60: ISO from ClinVar PMID:25741868
- Kctd7: ISO from ClinVar PMID:25741868
- Cdk13: ISO from ClinVar PMID:25741868
- Atp7b: ISO from ClinVar PMID:25741868
- Kdm5c: ISO from ClinVar PMID:25741868
- Gls (glutaminase): ISO from ClinVar PMID:25741868
- Dnmt1 (DNA methyltransferase 1): ISO from ClinVar PMID:25741868
- Uroc1: ISO from CTD PMID:19304569
- Atm: ISO from ClinVar PMID:11298136
- Atp1a3 (ATPase Na+/K+ transporting subunit alpha 3): ISO from ClinVar PMID:20301294
- Lins1: ISO from ClinVar PMID:25741868
- Tardbp: ISO from ClinVar PMID:18309045
- Gabrb2: ISO from ClinVar PMID:25741868
- Glb1: ISO from ClinVar PMID:15714521
- Hcn2: ISO from ClinVar PMID:25741868
- Hepacam: ISO from ClinVar PMID:29389947
- Cacna2d2: ISO from CTD PMID:14660671
- Osgep: ISO from ClinVar PMID:25741868
- Cask: ISO from ClinVar PMID:25741868
- Kbtbd13: ISO from ClinVar PMID:25741868
- Nubpl (NUBP iron-sulfur cluster assembly factor, mitochondrial): ISO from ClinVar PMID:20818383
- Scn4a: ISO from ClinVar PMID:25741868
- Kif1a: ISO from ClinVar PMID:25265257
- L1cam: ISO from ClinVar PMID:10797421
- Qars1: ISO from ClinVar PMID:24656866
- Eya1: ISO from ClinVar PMID:17576681
- Vps13d: ISO from ClinVar PMID:25741868
- Ercc4: ISO from ClinVar PMID:20221251
- Pafah1b1 (platelet-activating factor acetylhydrolase 1b, regulatory subunit 1): ISO from ClinVar PMID:10441340
- Adsl: ISO from ClinVar PMID:28492532
- Mecp2: ISO from ClinVar PMID:10767337
- Ctdp1: ISO from ClinVar PMID:25741868
- Mapk8ip3: ISO from ClinVar PMID:25741868
- Brsk2: ISO from ClinVar PMID:25741868
- Kcnj10: ISO from ClinVar PMID:32581362
- Arcn1: ISO from CTD PMID:20502676
- Morc2 (MORC family CW-type zinc finger 2): ISO from ClinVar PMID:25741868
- mt-Cytb: ISO from ClinVar PMID:28027978
- C1h19orf12: ISO from ClinVar PMID:21981780
- Opa1: ISO from ClinVar PMID:17722006
- Flvcr1: ISO from ClinVar PMID:21070897
- Kcnj11 (potassium inwardly-rectifying channel, subfamily J, member 11): ISO from ClinVar PMID:25741868
- Nbas: ISO from ClinVar PMID:25741868
- Lama2: ISO from ClinVar PMID:16199547
- Crebbp: ISO from ClinVar PMID:18414213
- Msh6: ISO from ClinVar PMID:15483016
- Snca: ISO from CTD PMID:31783120
- Il1rapl1: ISO from ClinVar PMID:25741868
- Chd7: ISO from ClinVar PMID:17684005
- Scn2a: ISO from ClinVar PMID:23934111
- Cp: ISO from CTD PMID:12572680
- Pnpla6: ISO from ClinVar PMID:25033069
- Zeb2 (zinc finger E-box binding homeobox 2): ISO from ClinVar PMID:25741868
- Wdr81: ISO from ClinVar PMID:16371500
- Ahi1: ISO from ClinVar PMID:25741868
- Dok7: ISO from ClinVar PMID:16917026
- Hpdl (4-hydroxyphenylpyruvate dioxygenase-like): ISO from ClinVar PMID:25741868
- Ercc2: ISO from ClinVar PMID:25741868
- Pex6 (peroxisomal biogenesis factor 6): ISO from ClinVar PMID:19877282
- Kif4a (kinesin family member 4A): ISO from ClinVar PMID:25741868
- Kat8: ISO from ClinVar PMID:25741868
- Dcx: ISO from ClinVar PMID:11071144
- Cdh23: ISO from ClinVar PMID:25741868
- Adgrv1: ISO from ClinVar PMID:25741868
- Flna: ISO from ClinVar PMID:28492532
- Coq8a: ISO from ClinVar PMID:22036850
- Synj1: ISO from ClinVar PMID:23804563
- Edn3: ISO from ClinVar PMID:25356970
- Ercc6: ISO from ClinVar PMID:18628313
- Polr3b: ISO from ClinVar PMID:22036172
- Hars1: ISO from ClinVar PMID:25741868
- Tango2: ISO from ClinVar PMID:25741868
- Umod: ISO from ClinVar PMID:12414825
- Bckdk: ISO from ClinVar PMID:25741868
- Arfgef1: ISO from ClinVar PMID:25741868
- Fa2h: ISO from ClinVar PMID:15337768
- Myt1l (myelin transcription factor 1-like): ISO from ClinVar PMID:25741868
- Twnk: ISO from ClinVar PMID:25741868
- Nudt2: ISO from ClinVar PMID:25741868
- Actb: ISO from ClinVar PMID:12325076
- Fga: ISO from ClinVar PMID:25741868
- Ddo: ISO from CTD PMID:25979765
- Pank2: ISO from ClinVar PMID:11479594
- Itpr1: ISO PMID:10426189; ISO from ClinVar PMID:10664581
- Setd5: ISO from ClinVar PMID:24680889
- Smarca2: ISO from ClinVar PMID:22366787
- Hace1: ISO from ClinVar PMID:25741868
- Kcnb1: ISO from ClinVar PMID:23705070
- Mme: ISO from ClinVar PMID:28492532
- Togaram1: ISO from ClinVar PMID:32453716
- Vamp2: ISO from ClinVar PMID:25741868
- Eif2ak2: ISO from ClinVar PMID:25741868
- Snapc4 (small nuclear RNA activating complex, polypeptide 4): ISO from ClinVar PMID:36965478
- Slc6a1: ISO from ClinVar PMID:25741868
- Ccdc88c: ISO from ClinVar PMID:18414213
- Mfn2: ISO from ClinVar PMID:25741868
- Syne1: ISO from ClinVar PMID:25741868
- Col4a1: ISO from ClinVar PMID:25741868
- Chd2: ISO from ClinVar PMID:23708187
- Elovl4: ISO from ClinVar PMID:25741868
- Polg: ISO from ClinVar PMID:11431686; ISO PMID:15824347
- Srcap: ISO from ClinVar PMID:25741868
- Arid1b: ISO from ClinVar PMID:23815551
- Sptan1: ISO from ClinVar PMID:25741868
- Rab3a (RAB3A, member RAS oncogene family): ISO from ClinVar PMID:25741868
- Smpd4: ISO from ClinVar PMID:25741868
- Cplx1: IMP PMID:31875236; ISO PMID:11163241
- Cntn1: ISO PMID:10595523
- Arid2 (AT-rich interaction domain 2): ISO from ClinVar PMID:25741868
- Kmt2d: ISO from ClinVar PMID:20711175
- Abca4: ISO from ClinVar PMID:11017087
- Nefl (neurofilament light chain): ISO from ClinVar PMID:12477167
- Mgme1: ISO from ClinVar PMID:25741868
- Gabra1: ISO from CTD PMID:12404077
- Samd9l: ISO from ClinVar PMID:25741868
- Bdnf: ISO PMID:9712667
- Kif7: ISO from ClinVar PMID:25741868
- Cit: ISO PMID:11086988
- Tcf20: ISO from ClinVar PMID:25741868
- Ctnnb1: ISO from ClinVar PMID:23033978
- Cep290: ISO from ClinVar PMID:16682970
- Bptf: ISO from ClinVar PMID:25741868
- Dync1h1: ISO from ClinVar PMID:25741868
- Adcy5: ISO from ClinVar PMID:11310626
- Ebf3: ISO from ClinVar PMID:25741868
- Ttpa: susceptibility, ISO PMID:7719340
- Pnpt1: ISO from ClinVar PMID:17576681
- Tmem67: ISO from ClinVar PMID:19508969
- Med12: ISO from ClinVar PMID:25741868
- Prkcg: ISO from ClinVar PMID:25741868
- Calm1: ISO from ClinVar PMID:25741868
- Phip: ISO from ClinVar PMID:25741868
- Cacna1g: ISO from ClinVar PMID:25741868
- Taf1: ISO from ClinVar PMID:25741868
- Sacs: ISO from ClinVar PMID:25741868
- mt-Atp6: ISO PMID:19626676
- Egr3: ISO from CTD PMID:16091474
- Hmgcs2: ISO from ClinVar PMID:33045405
- Sqstm1: ISO from ClinVar PMID:25741868
- Stub1: ISO from ClinVar PMID:10330192
- Pmm2: ISO from ClinVar PMID:10386614
- Ahdc1: ISO from ClinVar PMID:25741868
- Tars2: ISO from ClinVar PMID:25741868
- Ngly1: ISO from ClinVar PMID:24651605
- Grin2b: ISO from ClinVar PMID:25741868
- Pnkp: ISO from ClinVar PMID:17576681
- Dpf1: ISO from ClinVar PMID:25741868
- Pura: ISO from ClinVar PMID:25741868
- Cnksr2: ISO from ClinVar PMID:25741868
- Kcnd2: ISO from ClinVar PMID:10729221
- Kif11: ISO from ClinVar PMID:25741868
- Wfs1: ISO from ClinVar PMID:19292454
- Ca8: ISO from ClinVar PMID:25741868
- Eif2b5: ISO from ClinVar PMID:25741868
- Hibch: ISO from ClinVar PMID:25741868
- Cwf19l1: ISO from ClinVar PMID:25741868
- Irf2bpl (interferon regulatory factor 2 binding protein-like): ISO from ClinVar PMID:25741868
- Kif1c: ISO from ClinVar PMID:25741868
- Pak1: ISO from ClinVar PMID:25741868
- Ash1l: ISO from ClinVar PMID:25363760
- Abcb7 (ATP binding cassette subfamily B member 7): ISO from CTD PMID:16892088
- Sptbn2: ISO from ClinVar PMID:25741868
- Cacnb4: ISO from CTD PMID:10762541
- L2hgdh: ISO from ClinVar PMID:16134148
- Rnu12: ISO from ClinVar PMID:25741868
- Rnu4-2: ISO from ClinVar PMID:25741868
- Scn8a: ISO from CTD PMID:19261867; ISO from ClinVar PMID:25741868
- Hfe: ISO from ClinVar PMID:10381492
- Hexa: ISO from ClinVar PMID:12108829

Genes annotated directly: ISO from ClinVar (12):
- Asxl3 (ASXL transcriptional regulator 3)
- Sepsecs (Sep (O-phosphoserine) tRNA:Sec (selenocysteine) tRNA synthase)
- Smc1a (structural maintenance of chromosomes 1A)
- Kmt2a (lysine methyltransferase 2A)
- Trio (trio Rho guanine nucleotide exchange factor)
- Shank3 (SH3 and multiple ankyrin repeat domains 3)
- Shank1 (SH3 and multiple ankyrin repeat domains 1)
- Sox6 (SRY-box transcription factor 6)
- Kcnk3 (potassium two pore domain channel subfamily K member 3)
- Scyl1 (SCY1 like pseudokinase 1)
- Mark2 (microtubule affinity regulating kinase 2)
- Cul4b (cullin 4B)

Further genes annotated to more specific terms (299):
Naglu, Il6, Atad3a, Kcnv2, Slc1a3, Dab1, Uba5, Eef2, Atp1b2, Ifih1, Col4a2, Grik2, Apob, Atp5f1b, Snx14, Tsc2, Agtr1a, Bak1, Rubcn, Gfi1, Rtl9, Tgfbr1, Svbp, Kif26b, Bik,
Atg7, Mks1, Las1l, Ctc1, Med13l, Kcnq2, Spen, Pou4f1, Myo7a, Dnajc3, Polg2, Ampd2, Sil1, Atxn2, Atxn7, Tymp, Prickle1, Vamp1, mt-Nd6, Dnajc19, Ankfy1, Sod1, Syt14, Bean1, Fat2,
Grin2a, Rpgrip1, Grid2, Tpp1, Slc18a2, Pitx2, Brf1, Lrch2, Ocrl, Foxc1, Mtpap, Nans, Frmd4a, Thap11, Coq9, Cic, Rtn4ip1, Nqo1, Adprs, Becn1, Vps41, Cyp7b1, Fmr1, Itm2b, Syne2,
Ift140, Ext1, Pld3, Piezo2, Abhd12, Trpv4, Tbc1d24, Samd9, Chek2, Pdss2, Huwe1, Alx4, Yars1, Depdc5, Spast, Prdx3, Coq4, Slc9a1, Zfp236, Slc25a46, Pitrm1, Rfc1, Coa7, Hmox1, Wdr45,
Lhx2, Kcnc1, Pigg, Nexmif, Bax, Rnf216, Camta2, Clcn7, Rnu6atac, Rpl27a, Coq7, Abcd1, Tuba4a, Ankrd17, Letm1, Prps1, Cyp27a1, Atp13a2, Nhsl2, Sart3, Il2, Slc9a6, Trpc3, Thg1l, Tor1a,
Mttp, Hyou1, Dhps, Pkd2, Atp1a2, Phf8, Mast3, Sdha, Sel1l, Rmnd1, Hivep2, Aptx, Cacna1b, Kcnn2, Wwox, Slc44a1, Eif2a, Coq5, Ctsa, Kmt5b, Smarce1, Pus7, Nop56, Chp1, Atp2b3,
Hmbs, Elovl5, Pex10, Pmpcb, Pdss1, Arx, Rpgrip1l, Hlcs, Dock3, Tcf4, Nptx1, Tenm4, Rogdi, Tbp, Mecr, Pmpca, Fgf14, Wwox<lde>, Phactr1, Ranbp2, Afg3l2, Casp7, Th, Atg5, Kpna4,
Camta1, mt-Nd1, Fitm2, Amer1, Palb2, Cers1, Gfpt1, Dhx30, Galc, Sema4d, Atxn10, Itsn1, Clcn2, Vps39, Atxn1l, Rfx3, Hspa5, Capn1, Kat2a, Optn, Braf, Grm1, Cacna1h, Zbtb18, Chd8,
Pik3r5, Mboat7, Kcnd3, Cntn4, Coq6, Slc6a3, Kmt2b, Pde1b, Pax6, Rnf170, Septin11, Ppargc1a, Kdm5b, Exosc5, Tuba1a, Ifng, Gba2, C8h11orf65, Wdr19, Chat, Pot1, Atn1, Exosc8, Atm<em1Kyo>, S100b,
Phka1, Skor2, Rint1, Chrnb1, Tgm6, Pdyn, Prnp, Prdm16, Ptpmt1, Tgfbr2, Brat1, Tdp1, Frmd5, Apoa1, Mtcl1, Atxn3, Tubb4a, Ep300, Slc52a3, Spg21, Slc13a3, Hdac4, Elmod3, Pcna, Vwa3b,
Tmem240, Coq2, P4hb, Kcnt1, Rab24, Prx, Kcna1<Adms>, Ano10, Gdap2, Des, Cep104, Dock7, Pdia3, Atxn1, Tdp2, mt-Co3, Nkx6-2, Ctbp1, Kcna3, Fat1, Usp9x, Dysf, Hspa8, Pum1, Zfhx3,
Ppp2r2b, Satb2, Atg4d, Cdh1, Ttbk2, Stn1, Mre11, Wasf1, Xrcc1, Smyd3, Ofd1, Flvcr2, Rbm17, Fxn, Unc13a, Tubb3, Cln6, Caprin1, Abca2, Atp8a2, Mars2, Gch1, Cdkl5, Nid1
